melanoma
Homo sapiens, Harmonizome dataset Phosphosite Textmining Biological Term Annotations

A malignant neoplasm derived from cells that are capable of forming melanin, which may occur in the skin of any part of the body, in the eye, or, rarely, in the mucous membranes of the genitalia, anus, oral cavity, or other sites. It occurs mostly in adults and may originate de novo or from a pigmented nevus or malignant lentigo. Melanomas frequently metastasize widely, and the regional lymph nodes, liver, lungs, and brain are likely to be involved. The incidence of malignant skin melanomas is rising rapidly in all parts of the world. (Stedman, 25th ed; from Rook et al., Textbook of Dermatology, 4th ed, p2445). A malignant, usually aggressive tumor composed of atypical, neoplastic melanocytes. Most often, melanomas arise in the skin (cutaneous melanomas) and include the following histologic subtypes: superficial spreading melanoma, nodular melanoma, acral lentiginous melanoma, and lentigo maligna melanoma. Cutaneous melanomas may arise from acquired or congenital melanocytic or dysplastic nevi. Melanomas may also arise in other anatomic sites including the gastrointestinal system, eye, urinary tract, and reproductive system. Melanomas frequently metastasize to lymph nodes, liver, lungs, and brain. (Experimental Factor Ontology, EFO_0000756)

Set type: biological term
Association: protein-biological term associations by occurrence of biological term in abstracts of publications describing phosphosite on protein
Measurement: association by text-mining

Genes (92):
- ACACA (acetyl-CoA carboxylase alpha)
- AKT1 (AKT serine/threonine kinase 1)
- AR (androgen receptor)
- ATF2 (activating transcription factor 2)
- ATM (ATM serine/threonine kinase)
- BAD (BCL2 associated agonist of cell death)
- BCAR1 (BCAR1 scaffold protein, Cas family member)
- BCL2L11 (BCL2 like 11)
- BIRC5 (baculoviral IAP repeat containing 5)
- BRAF (B-Raf proto-oncogene, serine/threonine kinase)
- CCND1 (cyclin D1)
- CD36 (CD36 molecule (CD36 blood group))
- CD44 (CD44 molecule (IN blood group))
- CD74 (CD74 molecule)
- CDH2 (cadherin 2)
- CDK1 (cyclin dependent kinase 1)
- CDKN1B (cyclin dependent kinase inhibitor 1B)
- CEACAM1 (CEA cell adhesion molecule 1)
- CHEK1 (checkpoint kinase 1)
- CIC (capicua transcriptional repressor)
- CREB1 (cAMP responsive element binding protein 1)
- CSPG4 (chondroitin sulfate proteoglycan 4)
- CXCR2 (C-X-C motif chemokine receptor 2)
- DRD2 (dopamine receptor D2)
- EFHD2 (EF-hand domain family member D2)
- EIF2S1 (eukaryotic translation initiation factor 2 subunit alpha)
- ENPP2 (ectonucleotide pyrophosphatase/phosphodiesterase 2)
- EPHA3 (EPH receptor A3)
- FBXO31 (F-box protein 31)
- FLNA (filamin A)
- FOXO4 (forkhead box O4)
- FSCN1 (fascin actin-bundling protein 1)
- GSK3A (glycogen synthase kinase 3 alpha)
- GSK3B (glycogen synthase kinase 3 beta)
- IFNAR1 (interferon alpha and beta receptor subunit 1)
- IGF1R (insulin like growth factor 1 receptor)
- ING1 (inhibitor of growth family member 1)
- JUN (Jun proto-oncogene, AP-1 transcription factor subunit)
- KIT (KIT proto-oncogene, receptor tyrosine kinase)
- MAGEA11 (MAGE family member A11)
- MAP2K1 (mitogen-activated protein kinase kinase 1)
- MAP2K2 (mitogen-activated protein kinase kinase 2)
- MAPK1 (mitogen-activated protein kinase 1)
- MAPK14 (mitogen-activated protein kinase 14)
- MAPK3 (mitogen-activated protein kinase 3)
- MAPK9 (mitogen-activated protein kinase 9)
- MARCKS (myristoylated alanine rich protein kinase C substrate)
- MC1R (melanocortin 1 receptor)
- MCAM (melanoma cell adhesion molecule)
- MDM2 (MDM2 proto-oncogene)
- MITF (melanocyte inducing transcription factor)
- MSN (moesin)
- MYL12B (myosin light chain 12B)
- NF2 (NF2, moesin-ezrin-radixin like (MERLIN) tumor suppressor)
- NME1 (NME/NM23 nucleoside diphosphate kinase 1)
- PAK1 (p21 (RAC1) activated kinase 1)
- PAK2 (p21 (RAC1) activated kinase 2)
- PBK (PDZ binding kinase)
- PDHA1 (pyruvate dehydrogenase E1 subunit alpha 1)
- POU3F2 (POU class 3 homeobox 2)
- PPARGC1A (PPARG coactivator 1 alpha)
- PPP1R13L (protein phosphatase 1 regulatory subunit 13 like)
- PRDX1 (peroxiredoxin 1)
- PRKAA1 (protein kinase AMP-activated catalytic subunit alpha 1)
- PRKCA (protein kinase C alpha)
- PRKCD (protein kinase C delta)
- PRKCE (protein kinase C epsilon)
- PTEN (phosphatase and tensin homolog)
- PTK2 (protein tyrosine kinase 2)
- PTK2B (protein tyrosine kinase 2 beta)
- PXN (paxillin)
- RAC1 (Rac family small GTPase 1)
- RB1 (RB transcriptional corepressor 1)
- RELA (RELA proto-oncogene, NF-kB subunit)
- RPS6KA1 (ribosomal protein S6 kinase A1)
- RPS6KB1 (ribosomal protein S6 kinase B1)
- SGK1 (serum/glucocorticoid regulated kinase 1)
- SHC1 (SHC adaptor protein 1)
- SPRED2 (sprouty related EVH1 domain containing 2)
- SRC (SRC proto-oncogene, non-receptor tyrosine kinase)
- STAT1 (signal transducer and activator of transcription 1)
- STAT3 (signal transducer and activator of transcription 3)
- STAT5A (signal transducer and activator of transcription 5A)
- STK11 (serine/threonine kinase 11)
- TBX2 (T-box transcription factor 2)
- TERT (telomerase reverse transcriptase)
- TNS3 (tensin 3)
- TP53 (tumor protein p53)
- TRIM28 (tripartite motif containing 28)
- TTK (TTK protein kinase)
- TYR (tyrosinase)
- USF1 (upstream transcription factor 1)
